Organism: Schizosaccharomyces pombe
Source: Gene Ontology annotations
Aspect: molecular function
Evidence codes: IBA biological aspect of ancestor; IDA direct assay; IEA electronic annotation

Genes annotated directly (1):
- cit1: enables, IDA PMID:20044953; IEA; IBA

GO term: citrate synthase activity
Catalysis of the reaction: acetyl-CoA + H2O + oxaloacetate = citrate + CoA.
Identifier: GO:0036440
Synonyms: citrate (Re)-synthase activity; citrate (Si)-synthase activity
Parent terms: is a acyltransferase activity, acyl groups converted into alkyl on transfer
